DisGeNET Gene-Disease Associations
Organism: Homo sapiens
Source: Harmonizome
Gene-disease associations sourced from curated repositories, GWAS catalogues, animal models and the scientific literature

## Esophagitis, Eosinophilic, 1
Genes: ZMYND11

## Complicated Appendicitis
Genes: CARTPT, CRP, F2, HAMP, TIMP4

## Oesophageal Carcinoma Recurrent
Genes: CCN4

## Organic Mental Disorders, Psychotic
Genes: INS

## Flash Pulmonary Oedema
Genes: ACE

## Punctate Epithelial Keratitis
Genes: GJB2, NLRP1, PLEC

## Solitary Leiomyoma
Genes: GPER1

## Mitral Disease
Genes: SMAD4

## Supraglottic Squamous Cell Carcinoma
Genes: BCL2, CDH1, CTNNB1, ERBB2, PTEN

## Neuralgia
Genes: CALCA, IK, RARA, RARB, RXRA, SEPTIN9

## Breast Mucosa-Associated Lymphoid Tissue Lymphoma
Genes: MALT1, SMUG1

## Euglycaemic Diabetic Ketoacidosis
Genes: SLC5A2

## Antibody Deficiency Due To Defect In Cd19
Genes: CD19, RABEP2

## Reticular Dystrophy Of Retinal Pigment Epithelium
Genes: RCBTB1

## Adh-Resistant Diabetes Insipidus
Genes: AQP2, AVPR2, PRKCA

## Congenital Aphakia
OMIM mapping confirmed by DO. [SN]. (Human Disease Ontology, DOID_11367)
Genes: FOXE3

## Abnormal Natural Killer Cell Morphology
Genes: GATA2, POMP

## Chronic Desquamative Gingivitis
Genes: ESR1, MMP9

## Acute Basophilic Leukemia
Genes: CSF3, EBI3, GATA1, IL18R1, MYB

## Dairy Intolerance
Genes: CSN2

## Infection Caused By Coxiella
Genes: C1QBP, CD8A, CLTC, ING2

## Polycythemia Due To Erythropoietin
Genes: VHL

## Gastroduodenitis
Genes: CD68

## Intermediate Maple Syrup Urine Disease
Genes: BCAT2, BCKDHA, BCKDHB, DBT, PPM1K

## Morning Glory Syndrome
Genes: PAX6, PLXNA2, SMO

## Primary Cutaneous Diffuse Large Cell B-Cell Lymphoma
Genes: IGH, KRT20, MALT1, MS4A1

## Congenital Atresia Of Ileum
Genes: TTC7A

## Immune Hydrops Fetalis
Genes: CCBE1

## Peripheral Amyelination
Genes: SOX10

## Trisomy 13 Syndrome
Genes: CHD7, FOXO1

